# Leucoplast

Organism: Homo sapiens
Source: Harmonizome dataset COMPARTMENTS Text-mining Protein Localization Evidence Scores 2025
Set type: cellular component
Association: protein-cellular component associations from automated text-mining of biomedical literature
Measurement: association by text-mining

A colorless plastid involved in the synthesis of monoterpenes. (Gene Ontology, GO_0009516)

Genes (258):
GGPS1, DET1, ALDH3A2, ALDH8A1, PRH1, PRH2, IDI2, EVI2A, SERP2, CRPPA, MYB, HMGA1, ALDH9A1, ENTPD4, PCDHB16, BRMS1L, CPOX, PRPF19, ALDH6A1, UROD, UGP2, PKM, FDPS, YME1L1, GET3,
MVK, UROS, FBLN7, ALAD, BCAS2, GLRX, ACSL1, PCDHGA5, GUSB, IDI1, HMGCR, HSD17B8, NRIP1, LOC102724560, SAMHD1, ALDH1B1, ABCG1, AP1M2, FECH, R3HCC1L, ALDH1A3, HMBS, ZNF346, SOAT1, BLVRB,
TIMM17A, CLPP, SERPINA3, FIZ1, AMIGO1, FBN1, ATP5F1E, ACSL6, HSPD1, BSCL2, GALE, CRY1, GLIS3, LSM4, TXN2, TKTL2, GOLPH3, GDPGP1, IL4I1, MVD, ALDH3B1, PMVK, FDX2, FBF1, BBX,
TKTL1, TKT, TRPV2, UBASH3B, PGC, API5, ANKZF1, DAZ3, TPSD1, HPGDS, ADCY10, HADHB, PGM1, OSCP1, FDXR, SEC14L1, MCAT, POFUT3, DAZ2, BCKDHA, LIPF, HIP1, TALDO1, EFEMP1, EEF1A2,
UBL4A, HSPA4, H6PD, SLC20A1, NOL10, NUCB1, PCDHB11, ASS1, ECHS1, SPINK1, PIF1, ARFIP2, LOX, OXSM, ZNF644, LDHD, ATOX1, SPCS2, TDG, RPS21, SNRPA, BFSP2, NOM1, FUT5, BCO1,
ACSL3, CRY2, HSPE1, TTPA, ASNS, SAR1A, TUBG1, AMY1C, POFUT4, MT1E, CA8, OPN1LW, EEF1A1, YY2, AMY1A, HRK, MC3R, RAP1GDS1, FDFT1, ALDH4A1, ACSL4, MRPL11, VCP, KIN, TNFRSF14,
DNAJC22, TRPC4AP, GGH, ATP5IF1, SFRP4, DNAL1, LOXHD1, SLC35A2, GPT2, FAR2, RHOT1, LINS1, MDH2, PRODH, VDAC1, ETV6, ARHGDIA, MTR, SPCS1, MXD4, PPIG, TAOK3, PROC, GTF2IRD1, ALDH1A1,
AFDN, DDB1, EIF5AL1, INSM1, DUOX1, FUT9, STARD7, DDHD1, PREB, VIPAS39, SLCO6A1, GSR, PHGDH, TYMS, RPS16, FUT6, ABCD2, AHCYL2, CSTF3, CYBB, MEX3D, TMPRSS13, HSP90AB1, RANBP9, KHDRBS2,
FBN2, UBQLN3, SAMM50, TPI1, MLF1, ATP6V1F, SCAMP1, HSP90AA1, SERPINA4, ADH1A, H2AC4, SEC61A1, EIF3M, HEMK2, UBASH3A, RBBP6, SLC35A1, H2AC20, H2AC19, FDX1, PER1, BCO2, TM7SF2, ACHE, H2AC11,
SQLE, BTN3A3, FUT7, PRNP, F9, RCC1L, TSPAN32, DERL3, PMPCB, SERINC3, PMEPA1, GET4, TCF15, HSPA1B, TEX11, SKAP1, REXO2, REPS1, HSPB6, ACOX1, AGPAT1, AP3B1, KDELR1, HSPA14, SRMS,
UBQLN2, CEBPZ, PEX14, CCS, MSRB1, ACTR3C, EXOSC3, SOAT2

Link: http://amigo.geneontology.org/amigo/term/GO:0009516
